# post-transcriptional tethering of RNA polymerase II gene DNA at nuclear periphery

Organism: Canis lupus familiaris
Source: Gene Ontology annotations
Aspect: biological process
Evidence codes: IBA biological aspect of ancestor; IEA electronic annotation

The chromosome organization process in which the DNA sequence containing a gene transcribed by RNA polymerase II is maintained in a specific location at the nuclear periphery even after transcription has been repressed.

Genes annotated directly (4):
- NUP107 (nucleoporin 107): involved in, IBA; IEA
- NUP160 (nucleoporin 160): involved in, IBA
- NUP98 (nucleoporin 98 and 96 precursor): involved in, IBA; IEA
- PCID2 (PCI domain containing 2): involved in, IBA; IEA

Identifier: GO:0000973
Synonyms: posttranscriptional tethering of RNA polymerase II gene DNA at nuclear periphery
Parent terms: is a transcription-dependent tethering of RNA polymerase II gene DNA at nuclear periphery
